Organism: Homo sapiens
Source: miEAA, miRTarBase mature

microRNAs (56):
- hsa-let-7b-5p
- hsa-miR-107
- hsa-miR-1262
- hsa-miR-181a-5p
- hsa-miR-181b-5p
- hsa-miR-181c-5p
- hsa-miR-181d-5p
- hsa-miR-185-5p
- hsa-miR-192-5p
- hsa-miR-21-5p
- hsa-miR-25-3p
- hsa-miR-27b-3p
- hsa-miR-3121-5p
- hsa-miR-3150b-3p
- hsa-miR-32-5p
- hsa-miR-363-3p
- hsa-miR-367-3p
- hsa-miR-4262
- hsa-miR-4306
- hsa-miR-4428
- hsa-miR-4434
- hsa-miR-4516
- hsa-miR-4537
- hsa-miR-4644
- hsa-miR-4667-3p
- hsa-miR-4701-3p
- hsa-miR-4784
- hsa-miR-4793-3p
- hsa-miR-500a-3p
- hsa-miR-508-5p
- hsa-miR-542-3p
- hsa-miR-548aa
- hsa-miR-548ap-3p
- hsa-miR-548as-3p
- hsa-miR-548at-3p
- hsa-miR-548ay-3p
- hsa-miR-548t-3p
- hsa-miR-5703
- hsa-miR-6512-3p
- hsa-miR-661
- hsa-miR-6720-5p
- hsa-miR-6736-5p
- hsa-miR-6742-3p
- hsa-miR-6770-5p
- hsa-miR-6776-5p
- hsa-miR-6849-3p
- hsa-miR-6887-3p
- hsa-miR-7106-3p
- hsa-miR-765
- hsa-miR-766-3p
- hsa-miR-767-5p
- hsa-miR-769-5p
- hsa-miR-7703
- hsa-miR-92a-3p
- hsa-miR-92b-3p
- hsa-miR-93-5p

microRNA set: ZADH2
